Organism: Rattus norvegicus
Source: Gene Ontology annotations
Aspect: biological process
Evidence codes: ISS sequence or structural similarity

Genes annotated directly (2):
- Bax (BCL2 associated X, apoptosis regulator): involved in, ISS
- Gtf2f1 (general transcription factor IIF subunit 1): involved in, ISS

Further genes annotated to more specific terms (1):
Ptprf

GO term: negative regulation of protein binding
Any process that stops, prevents, or reduces the frequency, rate or extent of protein binding.
Identifier: GO:0032091
Synonyms: down regulation of protein binding; down-regulation of protein binding; downregulation of protein binding
Parent terms: is a regulation of protein binding; is a negative regulation of binding
Child terms with annotated genes: negative regulation of receptor binding (1)
